GO term: pericentric heterochromatin
Species: Nakaseomyces glabratus CBS 138
Database: Gene Ontology annotations
Description: Heterochromatin that is located adjacent to the CENP-A rich centromere 'central core' and characterized by methylated H3 histone at lysine 9 (H3K9me2/H3K9me3).
Identifier: GO:0005721
Synonyms: centric heterochromatin; centromeric heterochromatin
Parent terms: is a heterochromatin; part of chromosome, centromeric region
Aspect: cellular component
Evidence codes: IEA electronic annotation

Genes annotated directly: located in, IEA (18):
- HHT2 (histone H3)
- CAGL0J03696g
- HST1 (HST1)
- CAGL0J01507g
- CAGL0K06325g
- CAGL0F05621g
- HST2 (histone deacetylase HST2)
- CAGL0L09823g
- HHT3
- HDA1 (histone deacetylase HDA1)
- YKU70 (ATP-dependent DNA helicase YKU70)
- RPB2 (DNA-directed RNA polymerase II subunit RPB2)
- SIN3 (transcriptional regulator SIN3)
- HHT1 (histone H3)
- CAGL0D02816g
- CAGL0L04774g
- CAGL0K11440g
- CAGL0J06248g
